# autosomal recessive spinocerebellar ataxia 12

Organism: Homo sapiens
Source: Alliance of Genome Resources disease annotations
Evidence codes: IAGP association of genotype and phenotype; IEA electronic annotation

An autosomal recessive cerebellar ataxia that is characterized by onset of generalized seizures in infancy, delayed psychomotor development with mental retardation, and cerebellar ataxia and that has material basis in homozygous mutation in the WWOX gene on chromosome 16q23.

Associated genes (1):
- WWOX (WW domain containing oxidoreductase): implicated via orthology, IEA based on Wwox (Mmu) | implicated, IAGP

Identifier: DOID:0080060
Synonyms: SCAR12; spinocerebellar ataxia with mental retardation and epilepsy
Parent terms: is a autosomal recessive cerebellar ataxia; is a intellectual disability; is a epilepsy
